# TG(20:4(5Z,8Z,11Z,14Z)/o-18:0/22:5(7Z,10Z,13Z,16Z,19Z))

Organism: Homo sapiens
Source: Harmonizome dataset HMDB Metabolites of Enzymes
Set type: metabolite
Association: protein-metabolite associations by manual literature curation
Measurement: association by literature curation

Genes (34):
CETP, SLC27A1, APOE, MOGAT1, PNLIP, PNPLA4, MGLL, APOA4, PLB1, LIPF, CES1, MOGAT3, PNLIPRP2, PNLIPRP1, LIPG, CD36, P4HB, LIPE, MTTP, APOB, DGAT1, CPT2, CPT1B, MOGAT2, DGAT2,
LIPC, LIPA, APOC3, APOA1, CEL, LPL, APOA5, PNPLA3, CPT1A

Link: http://www.hmdb.ca/metabolites/HMDB54339
